Gene set: GOBP_REGULATION_OF_ACTIN_FILAMENT_POLYMERIZATION
Species: Homo sapiens
Database: MSigDB 2026.2.Hs, GO biological process
Description: regulation of actin filament polymerization
Exact source: GO:0030833

Members (107):
ABITRAM ADD1 ADD2 ADD3 ALOX15 ARF6 ARFGEF1 ARHGAP18 ARHGAP28 ARHGAP40 ARPC5 ARPC5L ASB2 AVIL BAG4 BAIAP2 BAIAP2L1 BAIAP2L2 BIN1 C15orf62 CAPG CAPZA1 CAPZA2 CAPZA3 CAPZB
CARMIL1 CARMIL2 CCL11 CCL21 CCL24 CCL26 CCR7 CDC42EP1 CDC42EP2 CDC42EP3 CDC42EP4 CDC42EP5 CFL1 COTL1 CRACD CSF3 CTTN CYFIP1 CYFIP2 CYRIA CYRIB DAAM2 EPS8 ESAM EVL
FCHSD1 FCHSD2 FER FLII GBA2 GSN HAX1 HCK HCLS1 HIP1R KANK1 KANK2 KANK3 KANK4 LATS1 LMOD1 LMOD2 LMOD3 MIR214 MTPN MYADM NCK1 NCK2 NCKAP1 NCKAP1L
PAK3 PFN1 PFN2 PFN3 PLEKHG2 PREX1 PRKCD PRKCE PTK2B PYCARD RASA1 RDX SCIN SLIT2 SNX9 SSH1 SSH2 SSH3 SVIL TENM1 TMOD1 TMOD2 TMOD3 TMOD4 TMSB4X
TRIOBP TWF1 TWF2 VASP VIL1 VILL WASHC2C
